Disease: Buschke-Ollendorff syndrome
Species: Danio rerio
Database: Alliance of Genome Resources disease annotations
Description: A syndrome characterized by multiple subcutaneous nevi or nodules and osteopoikilosis that has material basis in heterozygous mutation in the LEMD3 gene on chromosome 12q14.3.
Identifier: DOID:0111536
Synonyms: BOS; dermatofibrosis lenticularis disseminata; dermatofibrosis lenticularis disseminata with osteopoikilosis; dermatoosteopoikilosis; disseminated dermatofibrosis with osteopoikilosis; LEMD3-RELATED CONDITION
Parent terms: is a autosomal dominant disease; is a syndrome; is a Isolated Osteopoikilosis
Evidence codes: IEA electronic annotation

Associated genes (3):
- elna (elastin a): marker via orthology, IEA based on ELN (Hsa)
- elnb (elastin b): marker via orthology, IEA based on ELN (Hsa)
- lemd3 (LEM domain containing 3): implicated via orthology, IEA based on LEMD3 (Hsa)
